microRNA set: endocardial cushion cell fate commitment (GO:0061445)
Species: Rattus norvegicus
Database: miEAA, GO Annotations indirect mature

microRNAs (7):
- rno-miR-130a-3p
- rno-miR-290
- rno-miR-30a-5p
- rno-miR-30b-5p
- rno-miR-30c-5p
- rno-miR-30e-5p
- rno-miR-382-5p
